Compound: PF-04979064
Species: Homo sapiens
Database: Probes & Drugs

Targets (4):
- PIK3CA (phosphatidylinositol-4,5-bisphosphate 3-kinase catalytic subunit alpha): biochemical pActivity 9.89; cellular pActivity 9.02
- MTOR (mechanistic target of rapamycin kinase): biochemical pActivity 8.85
- PIK3CG (phosphatidylinositol-4,5-bisphosphate 3-kinase catalytic subunit gamma): biochemical pActivity 9.96
- PIK3CD (phosphatidylinositol-4,5-bisphosphate 3-kinase catalytic subunit delta): biochemical pActivity 9.91
